Organism: Rattus norvegicus
Source: Alliance of Genome Resources disease annotations
Evidence codes: IEA electronic annotation

Associated genes (1):
- Auts2 (activator of transcription and developmental regulator AUTS2): implicated via orthology, IEA based on AUTS2 (Hsa), Auts2 (Mmu)

Disease: autosomal dominant intellectual developmental disorder 26
An autosomal dominant intellectual developmental disorder that has material basis in an autosomal dominant mutation of the AUTS2 gene on chromosome 7q11.22.
Identifier: DOID:0070056
Synonyms: autosomal dominant mental retardation 26; autosomal dominant non-syndromic intellectual disability 26; MRD26
Parent terms: is a autosomal dominant intellectual developmental disorder
